HCC1143
Homo sapiens, Harmonizome dataset Sanger Dependency Map Cancer Cell Line Proteomics

cell line derived from Breast Carcinoma Tumour (Cell Model Passports, SIDM00866)

Link: https://cellmodelpassports.sanger.ac.uk/passports/SIDM00866
Set type: cell line
Association: gene-cell line associations by differential expression of genes across cell lines
Measurement: protein expression by mass spectrometry

Higher abundance (99):
INF2, MMGT1, COX7A2L, RALY, GNPAT, SON, ROCK2, HMG20A, NENF, EBAG9, PTPN6, EMC10, C3, EMC9, MRPL55, SLC25A5, TWSG1, OTUD7B, GAA, HACL2, VAPA, LRCH4, GDE1, PYGM, ERC1,
GMPR, DIS3, ACO1, MYBPC2, BLTP2, MYL1, TBCE, GPD1, MYL11, PVALB, AKAP8, MYH13, MYOM2, SMS, TNNT3, SERPINA3, TNNI2, WIZ, CRACR2B, POLD3, BOLA1, MYH4, ARL2, SLN, PTTG1IP,
PGAM2, ASB7, TMCO1, DGCR8, HSPA13, LDB3, NMRK2, PCYT1B, EXOC1, RALYL, THEM6, MAN2C1, SOD2, POFUT1, TTC4, CNPY2, SCAMP2, NAA15, AKAP8L, TMEM41B, CASQ1, EMC8, SEC24D, ORC6, MALSU1,
TMX3, CKM, YRDC, LLPH, NOTCH3, SLC35D3, PCBD2, MAZ, PLSCR1, BCL2L13, TCF20, ACTN3, COL18A1, RAB12, TNNC2, LMNB1, LGALS3BP, NOP56, PRIM2, COQ3, TYMP, MIA3, MED26, ARMC6

Lower abundance (99):
ADRM1 AMDHD2 AP1M1 ATP6V1C1 BAG5 BLMH BLOC1S1 C12orf43 CAB39 CBL CCNK CFAP47 CGGBP1 CMTR1 COPS8 CSE1L CSNK2B CWC25 DDX20 DDX39A DDX39B DDX42 DEPDC1B DNAJA2 DUS3L
EDF1 EIF3A EIF3B ELOA EML6 EXOC7 FGD4 FGF2 FIS1 G3BP2 GIGYF2 GINS4 GPS1 GTF2A2 HELLS HSPA8 IPO5 IRF2BP1 LOC105374685 LOC105376797 MED25 MED4 MED6 MIR6812 MPP2
NACA2 NCS1 NDUFAF5 NIT1 NUDT3 NUFIP2 PDE12 PFDN4 PKLR POLR2K PPP1CC PPP1R7 PPP1R8 PSMC4 PSMC5 PSMD1 PSMD11 PSMD13 PSMD14 PSMD2 PSMD3 PSMD7 PSMD8 PSME3 PSPC1
RNASEH2C RNF32 RNMT RPL5 RPS28 SAP30 SAR1A SART3 SEC24A SNRNP70 SRM STX17 TENM3 TRAPPC1 TRMT112 TSLIG3B TUBGCP2 TXLNA UBAP2L UBE2H UBE2L3 VPS35 VPS4A ZRANB2
